water transmembrane transporter activity (GO:0005372)
Caenorhabditis elegans, WormEnrichr library Coexpression Predicted GO Molecular Function 2018

Set type: genes predicted for the term from their co-expression with genes already linked to it

Genes (26):
asd-2, atgp-1, cka-2, cnb-1, efn-2, egl-44, elt-3, gpa-17, hex-2, his-71, inx-13, inx-15, inx-17, inx-5, lev-1, nsy-4, pat-4, pmk-3, rfip-1, slc-25A10, sym-2, ugt-46, unc-115, unc-43, unc-98,
ZK616.1
